GO term: integrin alpha2-beta1 complex
Species: Danio rerio
Database: Gene Ontology annotations
Description: An integrin complex that comprises one alpha2 subunit and one beta1 subunit.
Identifier: GO:0034666
Synonyms: VLA-2 complex
Parent terms: is a integrin complex
Aspect: cellular component
Evidence codes: IBA biological aspect of ancestor

Genes annotated directly (2):
- itga2.3 (integrin, alpha 2 (CD49B, alpha 2 subunit of VLA-2 receptor), tandem duplicate 3): part of, IBA
- itga2.2 (integrin subunit alpha 2, tandem duplicate 2): part of, IBA
